# Genu valgum

Organism: Homo sapiens
Source: Human Phenotype Ontology gene annotations

The legs angle inward, such that the knees are close together and the ankles far apart.

Genes with this phenotype in their diseases (178):
- COL9A3: Multiple epiphyseal dysplasia due to collagen 9 anomaly (ORPHA:166002, occasional)
- EIF2AK3 (eukaryotic translation initiation factor 2 alpha kinase 3): Wolcott-Rallison syndrome (OMIM:226980)
- B3GALT6: spondyloepimetaphyseal dysplasia with joint laxity, type 1, with or without fractures (OMIM:271640)
- BRAF (B-Raf proto-oncogene, serine/threonine kinase): Cardiofaciocutaneous syndrome (ORPHA:1340, occasional)
- FLNA: Melnick-Needles syndrome (OMIM:309350, 2/2); frontometaphyseal dysplasia 1 (OMIM:305620)
- BUD23: Williams syndrome (ORPHA:904, frequent)
- SNHG14: Prader-Willi syndrome (OMIM:176270)
- VPS37D: Williams syndrome (ORPHA:904, frequent)
- KAT6A: autosomal dominant intellectual disability-craniofacial anomalies-cardiac defects syndrome (OMIM:616268, 2/5)
- TRPV4: metatropic dysplasia (OMIM:156530, 13/22); parastremmatic dwarfism (OMIM:168400, 3/3); spondyloepiphyseal dysplasia Maroteaux type (OMIM:184095, 7/7)
- CHST3: spondyloepiphyseal dysplasia with congenital joint dislocations (OMIM:143095); CHST3-related skeletal dysplasia (ORPHA:263463, very frequent); Larsen-like syndrome, B3GAT3 type (OMIM:245600, occasional)
- TNFSF11: autosomal recessive osteopetrosis 2 (OMIM:259710)
- MPZ: Roussy-Lévy syndrome (ORPHA:3115, occasional)
- TBL2: Williams syndrome (ORPHA:904, frequent)
- FKBP6 (FKBP prolyl isomerase family member 6 (inactive)): Williams syndrome (ORPHA:904, frequent)
- MAGEL2: Prader-Willi syndrome (OMIM:176270)
- CTCF: CTCF-related neurodevelopmental disorder (OMIM:615502, 2/46)
- HERC2: Prader-Willi syndrome (OMIM:176270)
- KRAS (KRas proto-oncogene, GTPase): Cardiofaciocutaneous syndrome (ORPHA:1340, occasional)
- MAN2B1 (mannosidase alpha class 2B member 1): Alpha-mannosidosis, infantile form (ORPHA:309282, occasional)
- MTX2: mandibuloacral dysplasia progeroid syndrome (OMIM:619127, 2/7)
- CBS: Homocystinuria due to cystathionine beta-synthase deficiency (ORPHA:394, frequent)
- CCN6: Progressive pseudorheumatoid dysplasia (ORPHA:1159, occasional)
- CFL2: Typical nemaline myopathy (ORPHA:171436, occasional)
- NF1: Neurofibromatosis type 1 due to NF1 mutation or intragenic deletion (ORPHA:363700, occasional); neurofibromatosis type 1 (OMIM:162200)
- HSPG2: Schwartz-Jampel syndrome (ORPHA:800, very frequent)
- GTF2IRD2: Williams syndrome (ORPHA:904, frequent)
- IFT172: short-rib thoracic dysplasia 10 with or without polydactyly (OMIM:615630, occasional)
- CTC1: cerebroretinal microangiopathy with calcifications and cysts 1 (OMIM:612199)
- COL10A1: Schmid metaphyseal chondrodysplasia (OMIM:156500, 2/6)
- LBR: regressive spondylometaphyseal dysplasia (OMIM:618019, 1/1)
- GUSB (glucuronidase beta): mucopolysaccharidosis type 7 (OMIM:253220, 17/27)
- TUBB3: Cortical dysgenesis with pontocerebellar hypoplasia due to TUBB3 mutation (ORPHA:300570, occasional)
- BCOR: Oculofaciocardiodental syndrome (ORPHA:2712, occasional)
- PUS3: Severe growth deficiency-strabismus-extensive dermal melanocytosis-intellectual disability syndrome (ORPHA:488627, occasional)
- NCF1: Williams syndrome (ORPHA:904, frequent)
- CLCN7 (Cl-/H+ antiporter 7): Albers-Schönberg osteopetrosis (ORPHA:53, frequent)
- NKX3-2: spondylo-megaepiphyseal-metaphyseal dysplasia (OMIM:613330)
- CLIP2: Williams syndrome (ORPHA:904, frequent)
- RAB23: Carpenter syndrome (ORPHA:65759, frequent); RAB23-related Carpenter syndrome (OMIM:201000)
- ZBTB20: Primrose syndrome (OMIM:259050)
- PSMD12: Stankiewicz-Isidor syndrome (OMIM:617516, 2/2)
- IDUA: Scheie syndrome (OMIM:607016)
- MKRN3: Prader-Willi syndrome (OMIM:176270)
- UGP2: developmental and epileptic encephalopathy, 83 (OMIM:618744, 4/12)
- CCN2: spondyloepimetaphyseal dysplasia, Li-Shao-Li type (OMIM:621099, 1/13)
- ACTA1: Typical nemaline myopathy (ORPHA:171436, occasional)
- MAP2K1: Cardiofaciocutaneous syndrome (ORPHA:1340, occasional)
- ZPR1: growth restriction, hypoplastic kidneys, alopecia, and distinctive facies (OMIM:619321, 4/4)
- ADNP: ADNP-related multiple congenital anomalies - intellectual disability - autism spectrum disorder (OMIM:615873, 1/10)
- OCRL: oculocerebrorenal syndrome (OMIM:309000); Oculocerebrorenal syndrome of Lowe (ORPHA:534, occasional)
- SPART: Autosomal recessive spastic paraplegia type 20 (ORPHA:101000, occasional)
- BAZ1B: Williams syndrome (ORPHA:904, frequent)
- TRPS1: Trichorhinophalangeal syndrome type 2 (ORPHA:502, occasional)
- RAB33B (RAB33B, member RAS oncogene family): Smith-McCort dysplasia 2 (OMIM:615222, 4/4)
- GALNS: mucopolysaccharidosis type 4A (OMIM:253000, 1/1)
- UNC13A (unc-13 homolog A): intellectual developmental disorder with seizures and dysmorphic facies (OMIM:621457, 1/1)
- TGDS (TDP-glucose 4,6-dehydratase): Catel-Manzke syndrome (OMIM:616145, 1/5)
- CENPT: short stature and microcephaly with genital anomalies (OMIM:618702, 1/2)
- GNPTG: GNPTG-mucolipidosis (OMIM:252605, 3/3)
- RAD21 (RAD21 cohesin complex component): Trichorhinophalangeal syndrome type 2 (ORPHA:502, occasional)
- GLB1: mucopolysaccharidosis type 4B (OMIM:253010, 4/9)
- MEGF8: Carpenter syndrome (ORPHA:65759, frequent)
- CBFB: cleidocranial dysplasia 2 (OMIM:620099, 1/8)
- P4HTM: HIDEA syndrome (ORPHA:436141, obligate)
- GTF2IRD1: Williams syndrome (ORPHA:904, frequent)
- EXT2: exostoses, multiple, type 2 (OMIM:133701); Multiple osteochondromas (ORPHA:321, occasional)
- MMP13: metaphyseal chondrodysplasia, Spahr type (OMIM:250400)
- HBB: Beta-thalassemia major (ORPHA:231214, frequent); Unstable beta globin chain variant disease (ORPHA:231226, occasional)
- WNT7A: Santos syndrome (OMIM:613005)
- SCARF2: van den Ende-Gupta syndrome (OMIM:600920, 2/2)
- COMP (cartilage oligomeric matrix protein): multiple epiphyseal dysplasia type 1 (OMIM:132400); pseudoachondroplasia (OMIM:177170); Multiple epiphyseal dysplasia type 1 (ORPHA:93308, very rare); 1 more
- ELN: Williams syndrome (ORPHA:904, frequent)
- ACAN (aggrecan): spondyloepiphyseal dysplasia, Kimberley type (OMIM:608361)
- VPS13B: Cohen syndrome (OMIM:216550); Cohen syndrome (ORPHA:193, frequent)
- GTF2I: Williams syndrome (ORPHA:904, frequent)
- LMOD3: Typical nemaline myopathy (ORPHA:171436, occasional)
- RPGRIP1L: Joubert syndrome 7 (OMIM:611560, 1/7)
- PMP22 (peripheral myelin protein 22): Roussy-Lévy syndrome (ORPHA:3115, occasional)
- FDXR (ferredoxin reductase): multiple mitochondrial dysfunctions syndrome 9B (OMIM:620887, 1/1)
- DYM: Dyggve-Melchior-Clausen disease (ORPHA:239, occasional); Smith-McCort dysplasia 1 (OMIM:607326); Dyggve-Melchior-Clausen disease (OMIM:223800, 16/17)
- RSPRY1: Progressive spondyloepimetaphyseal dysplasia-short stature-short fourth metatarsals-intellectual disability syndrome (ORPHA:457395, frequent)
- FBN1: Shprintzen-Goldberg syndrome (ORPHA:2462, occasional)
- TMEM270: Williams syndrome (ORPHA:904, frequent)
- GAN: Giant axonal neuropathy (ORPHA:643, occasional)
- HS2ST1: neurofacioskeletal syndrome with or without renal agenesis (OMIM:619194, 1/4)
- KDM2B: neurodevelopmental disorder with congenital cardiac defects and variable renal and ocular abnormalities (OMIM:621474, 1/1)
- MAP2K2: Cardiofaciocutaneous syndrome (ORPHA:1340, occasional)
- BPNT2: chondrodysplasia with joint dislocations, gPAPP type (OMIM:614078, 1/4)
- DNAJC30: Williams syndrome (ORPHA:904, frequent)
- KIF22: spondyloepimetaphyseal dysplasia with multiple dislocations (OMIM:603546, 4/8); Spondyloepimetaphyseal dysplasia with joint laxity, leptodactylic type (ORPHA:93360, frequent)
- HEATR3: Diamond-Blackfan anemia 21 (OMIM:620072, 1/6)
- RNU6ATAC: Mendez-Johnson immunoneurologic syndrome (OMIM:621585, 1/1)
- STX1A (syntaxin 1A): Williams syndrome (ORPHA:904, frequent)
- TFE3: intellectual developmental disorder, X-linked, syndromic, with pigmentary mosaicism and coarse facies (OMIM:301066, 1/4)
- RFC2: Williams syndrome (ORPHA:904, frequent)
- SRSF1: neurodevelopmental disorder with dysmorphic facies and behavioral abnormalities (OMIM:620489, 1/1)
- CYP19A1: Aromatase deficiency (ORPHA:91, very frequent)
- NEB: Typical nemaline myopathy (ORPHA:171436, occasional)
- CTNS: nephropathic cystinosis (OMIM:219800)
- SKI: Shprintzen-Goldberg syndrome (ORPHA:2462, occasional); Shprintzen-Goldberg syndrome (OMIM:182212, 4/37)
- KDM6B (lysine demethylase 6B): neurodevelopmental disorder with coarse facies and mild distal skeletal abnormalities (OMIM:618505, 1/1)
- IDH1: Ollier disease (ORPHA:296, occasional)
- VDR (vitamin D receptor): Hypocalcemic vitamin D-resistant rickets (ORPHA:93160, occasional)
- RMP64: anauxetic dysplasia 3 (OMIM:618853, 1/1)
- METTL27: Williams syndrome (ORPHA:904, frequent)
- EXT1 (exostosin glycosyltransferase 1): exostoses, multiple, type 1 (OMIM:133700); Multiple osteochondromas (ORPHA:321, occasional); Trichorhinophalangeal syndrome type 2 (ORPHA:502, occasional)
- SNORD116-1: Prader-Willi syndrome (OMIM:176270)
- ZNF699: DEGCAGS syndrome (OMIM:619488, 1/13)
- COL1A2: Cardiac-valvular Ehlers-Danlos syndrome (ORPHA:230851, frequent)
- KIF7: Macrocephaly with Multiple Epiphyseal Dysplasia and Distinctive Facies (OMIM:607131, 5/5); Multiple epiphyseal dysplasia-macrocephaly-facial dysmorphism syndrome (ORPHA:166024, very frequent)
- TGFB1: Camurati-Engelmann disease (OMIM:131300); Camurati-Engelmann disease (ORPHA:1328, occasional)
- DYNC2LI1: Ellis-Van Creveld syndrome (ORPHA:289, very frequent)
- SLC10A7 (solute carrier family 10 member 7): short stature, amelogenesis imperfecta, and skeletal dysplasia with scoliosis (OMIM:618363, 2/5)
- LIMK1: Williams syndrome (ORPHA:904, frequent)
- TONSL (tonsoku like, DNA repair protein): SPONASTRIME dysplasia (ORPHA:93357, frequent); spondyloepimetaphyseal dysplasia, sponastrime type (OMIM:271510, 3/9)
- CSGALNACT1: skeletal dysplasia, mild, with joint laxity and advanced bone age (OMIM:618870, 1/1)
- IPO8: VISS syndrome (OMIM:619472, 1/9)
- SHOX: SHOX-related short stature (ORPHA:314795, very frequent); Léri-Weill dyschondrosteosis (ORPHA:240, frequent)
- HS6ST1: hypogonadotropic hypogonadism 15 with or without anosmia (OMIM:614880, 2/7)
- H3-3B: Bryant-Li-Bhoj neurodevelopmental syndrome 2 (OMIM:619721, 1/13)
- IDH2: Ollier disease (ORPHA:296, occasional)
- COG5: COG5-CDG (ORPHA:263487, occasional)
- PHEX: X-linked hypophosphatemia (ORPHA:89936, frequent); X-linked dominant hypophosphatemic rickets (OMIM:307800, 1/1)
- BRF1: cerebellar-facial-dental syndrome (OMIM:616202, 1/6)
- MATN3: Multiple epiphyseal dysplasia type 5 (ORPHA:93311, frequent); multiple epiphyseal dysplasia type 5 (OMIM:607078, 1/7)
- NOTCH2: acroosteolysis dominant type (OMIM:102500)
- SLC26A2: Atelosteogenesis type II (ORPHA:56304, frequent); Multiple epiphyseal dysplasia type 4 (ORPHA:93307, frequent); Diastrophic dysplasia (ORPHA:628, frequent); 1 more
- BNIP1: spondyloepiphyseal dysplasia, Holling type (OMIM:621345, 1/1)
- IFT57: orofaciodigital syndrome 18 (OMIM:617927)
- LIFR: Stüve-Wiedemann syndrome (ORPHA:3206, frequent)
- COL9A1: Multiple epiphyseal dysplasia due to collagen 9 anomaly (ORPHA:166002, occasional); Stickler syndrome, type 4 (OMIM:614134, 4/4)
- COL9A2: Multiple epiphyseal dysplasia due to collagen 9 anomaly (ORPHA:166002, occasional)
- TPM2: Typical nemaline myopathy (ORPHA:171436, occasional)
- PHLDB1: osteogenesis imperfecta, type 23 (OMIM:620639, 5/5)
- ARSB: mucopolysaccharidosis type 6 (OMIM:253200, 24/28)
- GLI1: Ellis-Van Creveld syndrome (ORPHA:289, very frequent); polydactyly, postaxial, type A8 (OMIM:618123, 2/10)
- KLHL41: Typical nemaline myopathy (ORPHA:171436, occasional)
- TBC1D7: macrocephaly/megalencephaly syndrome, autosomal recessive (OMIM:248000, 1/2); Isolated megalencephaly (ORPHA:2477, frequent)
- PRKACA: Ellis-Van Creveld syndrome (ORPHA:289, very frequent); cardioacrofacial dysplasia 1 (OMIM:619142, 2/2)
- CAMK2A: intellectual developmental disorder, autosomal dominant 53 (OMIM:617798, 1/14)
- IFIH1: Singleton-Merten syndrome 1 (OMIM:182250)
- MED16: Guillouet-Gordon syndrome (OMIM:621220, 1/1)
- NSD1: Sotos syndrome (OMIM:117550)
- SNORD115-1: Prader-Willi syndrome (OMIM:176270)
- NAA60: basal ganglia calcification, idiopathic, 9, autosomal recessive (OMIM:620786, 1/10)
- PRKACB: Ellis-Van Creveld syndrome (ORPHA:289, very frequent); cardioacrofacial dysplasia 2 (OMIM:619143, 2/4)
- ENPP1 (ectonucleotide pyrophosphatase/phosphodiesterase 1): hypophosphatemic rickets, autosomal recessive, 2 (OMIM:613312)
- EVC2: Ellis-Van Creveld syndrome (ORPHA:289, very frequent); Ellis-van Creveld syndrome (OMIM:225500)
- FN1: Spondylometaphyseal dysplasia, 'corner fracture' type (ORPHA:93315, frequent)
- SERPINH1: osteogenesis imperfecta type 10 (OMIM:613848)
- B3GAT3: Larsen-like syndrome, B3GAT3 type (OMIM:245600, occasional)
- EVC: Ellis-Van Creveld syndrome (ORPHA:289, very frequent); Ellis-van Creveld syndrome (OMIM:225500)
- ORC1: Meier-Gorlin syndrome 1 (OMIM:224690)
- PTH1R: Ollier disease (ORPHA:296, occasional)
- LONP1: CODAS syndrome (OMIM:600373, 9/10)
- SFRP4: Pyle disease (ORPHA:3005, very frequent); Pyle disease (OMIM:265900, 3/4)
- PRKG2: acromesomelic dysplasia 4 (OMIM:619636, 1/2)
- PLAAT3: lipodystrophy, familial partial, type 9 (OMIM:620683, 1/7)
- EIF4H: Williams syndrome (ORPHA:904, frequent)
- MKRN3-AS1: Prader-Willi syndrome (OMIM:176270)
- SPTBN1: developmental delay, impaired speech, and behavioral abnormalities (OMIM:619475, 1/29)
- ATP7A: occipital horn syndrome (OMIM:304150); Occipital horn syndrome (ORPHA:198, occasional)
- PEPD: Prolidase deficiency (ORPHA:742, frequent)
- ATRX: intellectual disability-hypotonic facies syndrome, X-linked, 1 (OMIM:309580)
- CLDN16: renal hypomagnesemia 3 (OMIM:248250, 1/1)
- RUNX2: Cleidocranial dysplasia (ORPHA:1452, occasional)
- SF3B2: craniofacial microsomia 1 (OMIM:164210, 1/8)
- NPAP1: Prader-Willi syndrome (OMIM:176270)
- PWAR1: Prader-Willi syndrome (OMIM:176270)
- ARSK: mucopolysaccharidosis, type 10 (OMIM:619698, 4/4)
- COL2A1: Dysspondyloenchondromatosis (ORPHA:85198, frequent); spondylometaphyseal dysplasia Algerian type (OMIM:184253); spondyloepimetaphyseal dysplasia, Strudwick type (OMIM:184250); 4 more
- COL11A1: Marshall syndrome (ORPHA:560, frequent)
- IARS2: Cataract-growth hormone deficiency-sensory neuropathy-sensorineural hearing loss-skeletal dysplasia syndrome (ORPHA:436174, very frequent); cataract-growth hormone deficiency-sensory neuropathy-sensorineural hearing loss-skeletal dysplasia syndrome (OMIM:616007, 2/4)
- PWRN1: Prader-Willi syndrome (OMIM:176270)
- ZEB2: Mowat-Wilson syndrome due to a ZEB2 point mutation (ORPHA:261552, occasional); Mowat-Wilson syndrome due to monosomy 2q22 (ORPHA:261537, occasional)
- NDUFAF6 (NADH:ubiquinone oxidoreductase complex assembly factor 6): Fanconi renotubular syndrome 5 (OMIM:618913, 12/12)
- MCTP2: Distal deletion 15q syndrome (ORPHA:1596, frequent)

Identifier: HP:0002857
Synonyms: Genu valga; Genu valgus; Genua valga; Knee joint valgus deformity; Knock knees
Parent terms: is a Bowing of the legs; is a Abnormal knee morphology
Child terms with annotated genes: Wind-swept deformity of the knees (2)
